exocytosis
Aspergillus nidulans FGSC A4, Gene Ontology annotations

A process of secretion by a cell that results in the release of intracellular molecules (e.g. hormones, matrix proteins) contained within a membrane-bounded vesicle. Exocytosis can occur either by full fusion, when the vesicle collapses into the plasma membrane, or by a kiss-and-run mechanism that involves the formation of a transient contact, a pore, between a granule (for example of chromaffin cells) and the plasma membrane. The latter process most of the time leads to only partial secretion of the granule content. Exocytosis begins with steps that prepare vesicles for fusion with the membrane (tethering and docking) and ends when molecules are secreted from the cell.

Identifier: GO:0006887
Synonyms: vesicle exocytosis
Parent terms: is a vesicle-mediated transport; is a secretion by cell
Child terms with annotated genes: exocytic process (1)
Aspect: biological process
Evidence codes: IBA biological aspect of ancestor; IEA electronic annotation

Genes annotated directly (1):
- exo84: involved in, IEA

Genes annotated directly: involved in, IBA; IEA (7):
- ANIA_00462 (GTP-Rho binding exocyst subunit SEC3)
- ANIA_01002 (exocyst subunit SEC5)
- ANIA_01988 (SNARE-binding exocyst subunit SEC6)
- ANIA_03424 (oxysterol-binding protein related protein OSH3)
- ANIA_06493 (Rab GTPase-binding exocyst subunit SEC15)
- ANIA_11007 (exocyst subunit SEC8)
- exo70

Genes annotated directly: involved in, IBA (9):
- ANIA_02419 (putative plasma membrane SNARE protein (Sec9))
- ANIA_09063 (uncharacterized protein)
- ANIA_03807 (OSBP family protein)
- ANIA_00347 (Rab family GTPase rabE)
- ANIA_10061 (exocyst complex component Sec10 family protein)
- ANIA_06120 (Arf family guanine nucleotide exchange factor SYT1)
- ANIA_04890 (putative SNARE-dependent exocytosis protein (Sro7))
- ANIA_08879 (exocyst subunit SEC10)
- srgA (Rab family GTPase SEC4)

Further genes annotated to more specific terms (1):
- ANIA_05169 (uncharacterized protein)
